guanosine phosphorylase activity
Pseudomonas aeruginosa PAO1, Gene Ontology annotations

Catalysis of the reaction: guanosine + phosphate = alpha-D-ribose 1-phosphate + guanine.

Identifier: GO:0047975
Parent terms: is a purine-nucleoside phosphorylase activity
Aspect: molecular function
Evidence codes: IEA electronic annotation

Genes annotated directly (1):
- PA1574 (hypothetical protein): enables, IEA
